microRNA set: regulation of hemopoiesis (GO:1903706)
Species: Mus musculus
Database: miEAA, GO Annotations indirect mature

microRNAs (19):
- mmu-miR-190a-5p
- mmu-miR-136-5p
- mmu-miR-128-3p
- mmu-miR-223-3p
- mmu-miR-143-3p
- mmu-miR-5125
- mmu-miR-665-3p
- mmu-miR-539-5p
- mmu-miR-3110-5p
- mmu-miR-129-5p
- mmu-miR-124-3p
- mmu-miR-3473c
- mmu-miR-1264-3p
- mmu-miR-5127
- mmu-miR-425-5p
- mmu-miR-216a-5p
- mmu-miR-26a-5p
- mmu-miR-340-5p
- mmu-miR-150-5p
